pfn1
Homo sapiens, Harmonizome dataset GeneRIF Biological Term Annotations

profilin 1. This gene encodes a member of the profilin family of small actin-binding proteins. The encoded protein plays an important role in actin dynamics by regulating actin polymerization in response to extracellular signals. Deletion of this gene is associated with Miller-Dieker syndrome, and the encoded protein may also play a role in Huntington disease. Multiple pseudogenes of this gene are located on chromosome 1. [provided by RefSeq, Jul 2012] (NCBI Entrez Gene Database, 5216)

Set type: biological term
Association: gene-biological term associations from literature-supported statements describing functions of genes
Measurement: association by literature curation

Genes (8):
ARRB1, CDKN1B, CTTN, HIF1A, MAPK8, PFN1, SMURF1, STUB1
